Organism: Homo sapiens
Source: miEAA, NPInter mature

microRNAs (8):
hsa-miR-582-3p hsa-miR-670-5p hsa-miR-27b-3p hsa-miR-106a-3p hsa-miR-132-3p hsa-miR-138-2-3p hsa-miR-212-5p hsa-miR-379-3p

microRNA set: RP4-773N10.4
